Organism: Arabidopsis thaliana
Source: Gene Ontology annotations
Aspect: biological process
Evidence codes: IEA electronic annotation; IMP mutant phenotype

Genes annotated directly (4):
- AT1G15470 (Transducin/WD40 repeat-like superfamily protein): involved in, IEA
- AT1G52730 (Transducin/WD40 repeat-like superfamily protein): involved in, IEA
- AT3G15610 (Transducin/WD40 repeat-like superfamily protein): involved in, IEA
- SAL1 (SAL1 phosphatase-like protein): acts upstream of or within, IMP PMID:10097388

Further genes annotated to more specific terms (126):
ABI1, ABI2, ABR1, AGF1, AIP2, ASG2, AT1G01335, AT1G13460, AT1G15670, AT1G20110, AT1G23070, AT1G77220, AT1G80440, AT2G24480, AT2G25760, AT2G26130, AT2G41870, AT2G44130, AT3G03773, AT3G03940, AT3G21650, AT3G26000, AT3G54130, AT3G57540, AT3G59940,
AT4G02450, AT4G16535, AT5G01860, AT5G05120, AT5G10970, AT5G11310, AT5G18190, AT5G22090, AT5G27880, AT5G41560, AT5G54340, AT5G54350, AT5G54360, AT5G58950, AT5G66070, ATAF1, ATSTE14B, BIN2, BZS1, CGA1, CIPK15, CPL3, CPN20, CTR1, DOR,
DSPTP1, DWA1, DWA2, EBF1, EBF2, EDR1, EIN4, EMB2766, EOL1, EOL2, ERA1, ERF3, ERF4, ERS1, ERS2, ETO1, ETR1, ETR2, FER, FLDH, FTA, GAI, GCR1, GLIP2, GNC,
HAI1, HAI2, HAI3, HB6, HHP1, HK5, HRS1, IOS1, KEG, KNU, LATE, LAZ1, MKP2, MYB29, NTL8, PAD4, PGGT-I, PIN6, PKL, PLS, PP2A-2, PP2CA, PUP14, RAC10, RAS1,
REN1, RGA1, RGL1, RGL2, RGS1, RHC1A, ROP10, RTE1, RUG3, SAB, SBI1, SHI, SPY, STE14A, TMAC2, UGT85A1, WSIP2, YY1, ZFP1, ZFP2, ZFP3, ZFP4, ZFP6, ZFP7, ZFP8,
ZW2

GO term: negative regulation of signal transduction
Any process that stops, prevents, or reduces the frequency, rate or extent of signal transduction.
Identifier: GO:0009968
Synonyms: down regulation of signal transduction; down-regulation of signal transduction; downregulation of signal transduction
Parent terms: is a regulation of signal transduction; is a negative regulation of cell communication; is a negative regulation of signaling; is a negative regulation of response to stimulus
Regulates: negatively regulates signal transduction
Child terms with annotated genes: negative regulation of abscisic acid-activated signaling pathway (68); negative regulation of gibberellic acid mediated signaling pathway (12); negative regulation of auxin mediated signaling pathway (3); negative regulation of G protein-coupled receptor signaling pathway (1); negative regulation of cytokinin-activated signaling pathway (8); negative regulation of brassinosteroid mediated signaling pathway (10); negative regulation of intracellular signal transduction (25)
